DEVIMISTAT
Homo sapiens, DGIdb

Targets (8):
- OGDH (oxoglutarate dehydrogenase): TTD
- PDHA1 (pyruvate dehydrogenase E1 subunit alpha 1): TdgClinicalTrial
- PDHA2 (pyruvate dehydrogenase E1 subunit alpha 2): TdgClinicalTrial
- PDHB (pyruvate dehydrogenase E1 subunit beta): TdgClinicalTrial
- PDK1 (pyruvate dehydrogenase kinase 1): TdgClinicalTrial
- PDK2 (pyruvate dehydrogenase kinase 2): TdgClinicalTrial
- PDK3 (pyruvate dehydrogenase kinase 3): TdgClinicalTrial
- PDK4 (pyruvate dehydrogenase kinase 4): TdgClinicalTrial
